Cell type: Neutrophil, spleen
Species: Homo sapiens
Database: Human Reference Atlas ASCT+B tables
Located in: Perifollicular Zone; Superficial Zone
Organ: spleen
References: https://doi.org/10.1038/ni.2194; https://doi.org/10.1038/ni.2830; https://doi.org/10.1111/imm.12469

Protein markers (4):
- CD15+
- Myeloperoxidase+
- CD66+
- Elastase+
